Organism: Homo sapiens
Source: Enrichr library Rummagene signatures
Set type: gene sets mined from supplementary tables of open-access papers
Resource: https://rummagene.com/

Labelled up (16):
- H2BC5 (H2B clustered histone 5)
- EFR3B (EFR3 homolog B)
- H2AC19 (H2A clustered histone 19)
- ARMH4 (armadillo like helical domain containing 4)
- H2AC4 (H2A clustered histone 4)
- DNAI7 (dynein axonemal intermediate chain 7)
- IQUB (IQ motif and ubiquitin domain containing)
- MORN5 (MORN repeat containing 5)
- TMEM132B (transmembrane protein 132B)
- H2AC8 (H2A clustered histone 8)
- IQCN (IQ motif containing N)
- ROPN1L (rhophilin associated tail protein 1 like)
- ACSL1 (acyl-CoA synthetase long chain family member 1)
- ZCCHC24 (zinc finger CCHC-type containing 24)
- H2AC18 (H2A clustered histone 18)
- PEG10 (paternally expressed 10)

Set: PMC5523063-oncsis201730x1.docx-2-Up-regulated 1
Study: PMC5523063
